Organism: Homo sapiens
Source: Alliance of Genome Resources disease annotations
Evidence codes: IAGP association of genotype and phenotype; IEA electronic annotation

Associated genes (1):
- MYBPC3 (myosin binding protein C3): implicated via orthology, IEA based on Mybpc3 (Mmu) | implicated, IAGP

Disease: hypertrophic cardiomyopathy 4
A familial hypertrophic cardiomyopathy that has material basis in heterozygous, homozygous, or compound heterozygous mutation in the gene encoding cardiac myosin-binding protein C (MYBPC3) on chromosome 11p11.
Identifier: DOID:0110310
Synonyms: CMH4; familial hypertrophic cardiomyopathy 4
Parent terms: is a familial hypertrophic cardiomyopathy
